Gene set: PMC5820294 F1
Species: Homo sapiens
Database: Enrichr library PFOCR Pathways 2023
Study: PMC5820294
Set type: genes read from a pathway figure of a published paper
Resource: https://pfocr.wikipathways.org/

Genes (9):
- PIK3CA (phosphatidylinositol-4,5-bisphosphate 3-kinase catalytic subunit alpha)
- CDH2 (cadherin 2)
- CXCR4 (C-X-C motif chemokine receptor 4)
- CDK6 (cyclin dependent kinase 6)
- CCR4 (C-C motif chemokine receptor 4)
- MTOR (mechanistic target of rapamycin kinase)
- CDK4 (cyclin dependent kinase 4)
- AR (androgen receptor)
- CCL17 (C-C motif chemokine ligand 17)
